Organism: Homo sapiens
Source: Harmonizome dataset HPO Gene-Disease Associations
Set type: phenotype
Association: gene-phenotype associations by mapping disease genes to disease phenotypes
Measurement: association by data aggregation

Genes (140):
- FGFR2 (fibroblast growth factor receptor 2)
- SLX4 (SLX4 structure-specific endonuclease subunit)
- B2M (beta-2-microglobulin)
- FAM20C (FAM20C golgi associated secretory pathway kinase)
- COL10A1 (collagen type X alpha 1 chain)
- KIF22 (kinesin family member 22)
- SLCO5A1 (solute carrier organic anion transporter family member 5A1)
- TCTN3 (tectonic family member 3)
- NEK1 (NIMA related kinase 1)
- FBN1 (fibrillin 1)
- ANTXR2 (ANTXR cell adhesion molecule 2)
- B3GLCT (beta 3-glucosyltransferase)
- ROR2 (ROR family WNT receptor 2)
- GPC6 (glypican 6)
- HOXD13 (homeobox D13)
- ATR (ATR checkpoint kinase)
- PEX7 (peroxisomal biogenesis factor 7)
- SCARF2 (scavenger receptor class F member 2)
- SERPINH1 (serpin family H member 1)
- B3GALT6 (beta-1,3-galactosyltransferase 6)
- IFT80 (intraflagellar transport 80)
- RAD51C (RAD51 paralog C)
- SALL4 (spalt like transcription factor 4)
- EIF4A3 (eukaryotic translation initiation factor 4A3)
- HYLS1 (HYLS1 centriolar and ciliogenesis associated)
- CILK1 (ciliogenesis associated kinase 1)
- IHH (Indian hedgehog signaling molecule)
- MPST (mercaptopyruvate sulfurtransferase)
- OBSL1 (obscurin like cytoskeletal adaptor 1)
- NPR2 (natriuretic peptide receptor 2)
- PIGT (phosphatidylinositol glycan anchor biosynthesis class T)
- TRAPPC2 (trafficking protein particle complex subunit 2)
- GLI3 (GLI family zinc finger 3)
- RNU4ATAC (RNA, U4atac small nuclear)
- FGFR1 (fibroblast growth factor receptor 1)
- IFT140 (intraflagellar transport 140)
- SF3B4 (splicing factor 3b subunit 4)
- COMP (cartilage oligomeric matrix protein)
- COG1 (component of oligomeric golgi complex 1)
- COL11A1 (collagen type XI alpha 1 chain)
- ZBTB16 (zinc finger and BTB domain containing 16)
- EVC2 (EvC ciliary complex subunit 2)
- FGFR3 (fibroblast growth factor receptor 3)
- KIF7 (kinesin family member 7)
- PAPSS2 (3'-phosphoadenosine 5'-phosphosulfate synthase 2)
- TBX5 (T-box transcription factor 5)
- DHCR7 (7-dehydrocholesterol reductase)
- EFNB1 (ephrin B1)
- IFT43 (intraflagellar transport 43)
- COL2A1 (collagen type II alpha 1 chain)
- DYM (dymeclin)
- TBX15 (T-box transcription factor 15)
- COL9A2 (collagen type IX alpha 2 chain)
- EXT1 (exostosin glycosyltransferase 1)
- COL9A1 (collagen type IX alpha 1 chain)
- CHUK (component of inhibitor of nuclear factor kappa B kinase complex)
- ADAMTS2 (ADAM metallopeptidase with thrombospondin type 1 motif 2)
- IFT122 (intraflagellar transport 122)
- PDE4D (phosphodiesterase 4D)
- PCYT1A (phosphate cytidylyltransferase 1A, choline)
- LIFR (LIF receptor subunit alpha)
- PHGDH (phosphoglycerate dehydrogenase)
- SLC26A2 (solute carrier family 26 member 2)
- GLUL (glutamate-ammonia ligase)
- IDH1 (isocitrate dehydrogenase (NADP(+)) 1)
- PSAT1 (phosphoserine aminotransferase 1)
- RAD21 (RAD21 cohesin complex component)
- IFT172 (intraflagellar transport 172)
- DYNC2I1 (dynein 2 intermediate chain 1)
- FAM111A (FAM111 trypsin like peptidase A)
- TRPV4 (transient receptor potential cation channel subfamily V member 4)
- ACTB (actin beta)
- CCDC8 (coiled-coil domain containing 8 subunit of 3M complex)
- FLNB (filamin B)
- MMP9 (matrix metallopeptidase 9)
- RECQL4 (RecQ like helicase 4)
- HSPG2 (heparan sulfate proteoglycan 2)
- ALPL (alkaline phosphatase, biomineralization associated)
- DPM1 (dolichyl-phosphate mannosyltransferase subunit 1, catalytic)
- EXT2 (exostosin glycosyltransferase 2)
- LBR (lamin B receptor)
- PCNT (pericentrin)
- COL9A3 (collagen type IX alpha 3 chain)
- ACP5 (acid phosphatase 5, tartrate resistant)
- PTH1R (parathyroid hormone 1 receptor)
- BMPR1B (bone morphogenetic protein receptor type 1B)
- DDR2 (discoidin domain receptor tyrosine kinase 2)
- SMC3 (structural maintenance of chromosomes 3)
- DYNC2H1 (dynein cytoplasmic 2 heavy chain 1)
- RPS19 (ribosomal protein S19)
- FGF10 (fibroblast growth factor 10)
- IDH2 (isocitrate dehydrogenase (NADP(+)) 2)
- CD96 (CD96 molecule)
- CRTAP (cartilage associated protein)
- TBX3 (T-box transcription factor 3)
- JAG1 (jagged canonical Notch ligand 1)
- TTC21B (tetratricopeptide repeat domain 21B)
- COL11A2 (collagen type XI alpha 2 chain)
- GPX4 (glutathione peroxidase 4)
- MMP13 (matrix metallopeptidase 13)
- DYNC2I2 (dynein 2 intermediate chain 2)
- SHOX (SHOX homeobox)
- GNPAT (glyceronephosphate O-acyltransferase)
- NIPBL (NIPBL cohesin loading factor)
- CHST3 (carbohydrate sulfotransferase 3)
- WNT7A (Wnt family member 7A)
- MATN3 (matrilin 3)
- WNT5A (Wnt family member 5A)
- EVC (EvC ciliary complex subunit 1)
- SEMA3E (semaphorin 3E)
- FLNA (filamin A)
- EBP (EBP cholestenol delta-isomerase)
- ADAMTSL2 (ADAMTS like 2)
- RMRP (RNA component of mitochondrial RNA processing endoribonuclease)
- SULF1 (sulfatase 1)
- RPL26 (ribosomal protein L26)
- CHD7 (chromodomain helicase DNA binding protein 7)
- NOG (noggin)
- SLC35D1 (solute carrier family 35 member D1)
- LRP4 (LDL receptor related protein 4)
- HHAT (hedgehog acyltransferase)
- CUL7 (cullin 7)
- DHCR24 (24-dehydrocholesterol reductase)
- GDF5 (growth differentiation factor 5)
- HDAC6 (histone deacetylase 6)
- NBAS (NBAS subunit of NRZ tethering complex)
- TRIP11 (thyroid hormone receptor interactor 11)
- INPPL1 (inositol polyphosphate phosphatase like 1)
- CDKN1C (cyclin dependent kinase inhibitor 1C)
- SMC1A (structural maintenance of chromosomes 1A)
- HDAC8 (histone deacetylase 8)
- WDR19 (WD repeat domain 19)
- WDR35 (WD repeat domain 35)
- ASXL1 (ASXL transcriptional regulator 1)
- PRKAR1A (protein kinase cAMP-dependent type I regulatory subunit alpha)
- SETBP1 (SET binding protein 1)
- AGPS (alkylglycerone phosphate synthase)
- DHODH (dihydroorotate dehydrogenase (quinone))
- RBM10 (RNA binding motif protein 10)
- ACAN (aggrecan)

Gene list: limb undergrowth
Limb shortening because of underdevelopment of one or more bones of the extremities. (Human Phenotype Ontology, HP_0009826)
Link: http://compbio.charite.de/hpoweb/showterm?id=HP:0009826
